Organism: Xenopus tropicalis
Source: Gene Ontology annotations
Aspect: biological process
Evidence codes: IBA biological aspect of ancestor

Genes annotated directly (3):
- abhd17a (abhydrolase domain containing 17A): involved in, IBA
- abhd17b (abhydrolase domain containing 17B): involved in, IBA
- abhd17c (abhydrolase domain containing 17C): involved in, IBA

Further genes annotated to more specific terms (5):
- ezr (ezrin)
- LOC100485014 (merlin)
- msn (moesin)
- nf2 (NF2, moesin-ezrin-radixin like (MERLIN) tumor suppressor)
- rdx (radixin)

GO term: positive regulation of protein localization to endosome
Any process that activates or increases the frequency, rate or extent of protein localization to endosome.
Identifier: GO:1905668
Synonyms: positive regulation of protein localisation in endosome; positive regulation of protein localization in endosome; up regulation of protein localisation in endosome; up regulation of protein localization in endosome; up regulation of protein localization to endosome; up-regulation of protein localisation in endosome
Parent terms: is a positive regulation of protein localization; is a regulation of protein localization to endosome
Regulates: positively regulates protein localization to endosome
Child terms with annotated genes: positive regulation of protein localization to early endosome (5)
